# BL2371 (SYK)

Organism: Homo sapiens
Source: Harmonizome dataset NURSA Protein Complexes
Set type: protein complex
Association: protein-protein complex associations by identification of protein in complex recovered using IP-MS
Measurement: protein complex by immuno-precipitation followed by mass spectrometry

Genes (123):
ACTB, ANLN, ARHGEF2, ASAP2, ASB3, BACC1, BDP1, C4B, CCAR2, CCT2, CCT3, CD2AP, CDSN, CLCC1, CNOT1, CRBN, CSTA, DCD, DDX39A, DDX3Y, DDX5, DIAPH3, DNAH11, DSG1, DSP,
DYNC2LI1, EEF1A1, EEF1G, EIF4A1, ELL2, ETS2, FHL3, FLNA, FLNB, GAPDH, GNGT1, GTF2I, GTF2IRD1, GTF3C5, GUF1, HECTD3, HNRNPK, HNRNPU, HSP90AB1, HSPA1A, HSPA1B, HSPA1L, HSPA2, HSPA5, HSPA6,
HSPA8, HSPB1, HSPD1, JAKMIP2, JUP, KIF23, LMNA, LOC100289290, LYZ, MAD1L1, MAP2K7, MATR3, MFAP4, MTREX, MYL12A, NACC1, NOLC1, NPM1, NUMA1, ORC1, PARP1, PASK, PCBP1, PCBP2, PCMT1,
PHGDH, POLDIP3, POLR1E, PRDM2, PRKDC, PRPF19, PRTG, PTBP1, RACGAP1, RBBP4, RBBP7, RBM15, RBM25, RBM39, RFC4, RPL7, RPS4X, RUVBL1, RUVBL2, RXRA, S100A8, S100A9, SCRIB, SCYL2, SEPTIN10,
SEPTIN2, SEPTIN7, SEPTIN9, SHROOM3, SMARCE1, SMC1A, SPACA7, TBL1XR1, TOP2A, TRA2A, TRIM21, TRIP13, TTN, TUBA1C, TUBA3E, TUBA4A, TUBB, TUBB4B, TUBB6, UBQLN1, URB1, VIM, ZZEF1
